# drug dependence

Organism: Xenopus tropicalis
Source: Alliance of Genome Resources disease annotations
Evidence codes: IEA electronic annotation

A substance dependence that involves the continued use of drugs despite problems related to use of the substance.

Associated genes (23):
- ncam1 (neural cell adhesion molecule 1): implicated via orthology, IEA based on NCAM1 (Hsa)
- ankk1 (ankyrin repeat and kinase domain containing 1): implicated via orthology, IEA based on ANKK1 (Hsa)
- cyp2a6.10 (cytochrome P450 family 2 subfamily A member 6 gene 10): implicated via orthology, IEA based on CYP2B6 (Hsa)
- comt.2 (catechol-O-methyltransferase gene 2): implicated via orthology, IEA based on COMT (Hsa)
- LOC100495518 (cytochrome P450 2D17): implicated via orthology, IEA based on CYP2D6 (Hsa)
- ache (acetylcholinesterase (Cartwright blood group)): implicated via orthology, IEA based on ACHE (Hsa)
- LOC100495359 (cytochrome P450 2D15): implicated via orthology, IEA based on CYP2D6 (Hsa)
- LOC100494106 (cytochrome P450 2D20): implicated via orthology, IEA based on CYP2D6 (Hsa)
- LOC116410450 (cytochrome P450 2D20-like): implicated via orthology, IEA based on CYP2D6 (Hsa)
- cyp2a6.5 (cytochrome P450 family 2 subfamily A member 6 gene 5): implicated via orthology, IEA based on CYP2B6 (Hsa)
- comt (catechol-O-methyltransferase): implicated via orthology, IEA based on COMT (Hsa)
- cyp2a6.6 (cytochrome P450 family 2 subfamily A member 6 gene 6): implicated via orthology, IEA based on CYP2B6 (Hsa)
- LOC100135405 (uncharacterized LOC100135405): implicated via orthology, IEA based on COMT (Hsa)
- cyp2a6.7 (cytochrome P450 family 2 subfamily A member 6 gene 7): implicated via orthology, IEA based on CYP2B6 (Hsa)
- cyp2a6.4 (cytochrome P450 family 2 subfamily A member 6 gene 4): implicated via orthology, IEA based on CYP2B6 (Hsa)
- cyp2a6.9 (cytochrome P450 family 2 subfamily A member 6 gene 9): implicated via orthology, IEA based on CYP2B6 (Hsa)
- XB5769266 (uncharacterized XB5769266): implicated via orthology, IEA based on CYP2D6 (Hsa)
- ttc12 (tetratricopeptide repeat domain 12): implicated via orthology, IEA based on TTC12 (Hsa)
- cyp2a6.8 (cytochrome P450 family 2 subfamily A member 6 gene 8): implicated via orthology, IEA based on CYP2B6 (Hsa)
- creb1 (cAMP responsive element binding protein 1): marker via orthology, IEA based on Creb1 (Rno)
- oprm1 (opioid receptor, mu 1): implicated via orthology, IEA based on OPRM1 (Hsa)
- cyp2a6.2 (cytochrome P450 family 2 subfamily a member 6 gene 2): implicated via orthology, IEA based on CYP2B6 (Hsa)
- LOC101731511 (cytochrome P450 2D6): implicated via orthology, IEA based on CYP2D6 (Hsa)

Further genes annotated to more specific terms (136):
abat, acvr2a, adra1a, adra2a, ago2, akt1, aldh2, ap2m1, apcs.2, apcs.3, arc, arrb2, atp2b1, avp, bax, bche, bcl2, bdnf, bmper, c3, c9, camk4, cartpt, ccser1, chrm2,
chrm5, chrna3l, chrnb3, cnr1, cnr2, col21a1, crh, crh.2, crhbp, crhr1.2, crp.1, crp.2, ctnnb1, dagla, dbi, dlg4, drd1, drd2, drd4, egr1, faah.2, fadd, fas, fos, fosb,
gabbr1, gabra2, gabrb3, gabrd, gabrg2, gad1, gad2, gal.2, galr1, gdnf, gria1, gria2, gria3, grin1, grin2a, grin2b, grk6, grm2, grm5, hcrt, homer1, homer2, htr2a, htr2c, htr3a,
il6, kcnj6, klhl5, LOC100490385, LOC100491968, LOC100492134, LOC100492966, LOC100494295, LOC100497196, LOC100497762, LOC100497914, LOC100498019, LOC101730710, LOC101734099, LOC108646250, lrrc7, manea, mapk1, mc4r, mgll, napepld, nav3, ngf, nps, npsr1,
npy2r, npy5r, nr3c1, nr3c2, nrg1, nsf, ntrk2, ntsr1, oprd1, oprk1, oprl1, pdyn, penk, per2, pnoc, pomc, prl, prl.2, prmt6, rabep2, sirt1, sirt2, slc1a2, slc6a3, smad3,
smarca4, srcin1, tacr3, tenm3, th, tnf, tph2, trpv1, ttc9, vegfa, vegfb

Identifier: DOID:9974
Synonyms: drug addiction
Parent terms: is a substance dependence
Child terms with annotated genes: opiate dependence (116); cocaine dependence (68); hallucinogen dependence (7)
